Organism: Homo sapiens
Source: Enrichr library Jensen DISEASES
Set type: genes associated with a disease
Resource: http://diseases.jensenlab.org/

Genes (10):
CAV2, CD4, CD79A, CD8A, EEIG1, IL10, MUC5B, NPW, TLR10, ZNF502

Gene set: Bronchiolitis
